Disease: Melanoma-Pancreatic Cancer Syndrome
Species: Rattus norvegicus
Database: Rat Genome Database disease ontology annotations
Identifier: DOID:9005006
Synonyms: Familial Atypical Multiple Mole Melanoma-Pancreatic Carcinoma Syndrome; FAMMMPC; FAMMMPC Syndrome
Parent terms: is a pancreatic cancer; is a melanoma; is a syndrome; is a Hereditary Neoplastic Syndromes
Evidence codes: ISO sequence orthology

Genes annotated directly (1):
- Cdkn2a (cyclin-dependent kinase inhibitor 2A): ISO from CTD; ISO from OMIM; ISO from ClinVar PMID:10338331
